protein localization to chromosome, telomeric region
Sus scrofa, Gene Ontology annotations

Any process in which a protein is transported to, or maintained at, the telomeric region of a chromosome.

Identifier: GO:0070198
Synonyms: protein localisation to chromosome, telomeric region; protein localization to telomere
Parent terms: is a protein localization to chromosome
Aspect: biological process
Evidence codes: IBA biological aspect of ancestor; IEA electronic annotation

Genes annotated directly (2):
- ACD (ACD shelterin complex subunit and telomerase recruitment factor): involved in, IBA; IEA
- TERF2 (telomeric repeat binding factor 2): involved in, IBA; IEA

Genes annotated directly: involved in, IEA (8):
- TPP1 (tripeptidyl peptidase 1)
- TINF2 (TERF1 interacting nuclear factor 2)
- TERF2IP (TERF2 interacting protein)
- XRCC5 (X-ray repair cross complementing 5)
- ATR (ATR serine/threonine kinase)
- ATRX (ATRX chromatin remodeler)
- TNKS (tankyrase)
- TNKS2 (tankyrase 2)
